# regulation of cardiac neural crest cell migration involved in outflow tract morphogenesis

Organism: Rattus norvegicus
Source: Gene Ontology annotations
Aspect: biological process
Evidence codes: ISO sequence orthology

Any process that modulates the frequency, rate or extent of cardiac neural crest cell migration involved in outflow tract morphogenesis.

Shown not to apply (1):
- Eng (endoglin): involved in, ISO

Further genes annotated to more specific terms (3):
- Bmp7 (bone morphogenetic protein 7)
- Bmp4 (bone morphogenetic protein 4)
- Sema3c (semaphorin 3C)

Identifier: GO:1905310
Parent terms: is a regulation of cell migration
Regulates: regulates cardiac neural crest cell migration involved in outflow tract morphogenesis
Child terms with annotated genes: positive regulation of cardiac neural crest cell migration involved in outflow tract morphogenesis (3)
